intermediate spinal muscular atrophy
Caenorhabditis elegans, Alliance of Genome Resources disease annotations

A childhood spinal muscular atrophy that is characterized by progressive muscular weakness and respiratory failure, develops in children between the ages of 6 and 12 months and drastically reduces length of life, and has material basis in mutations in the SMN1 or SMN2 genes that are required for the survival of motor neurons.

Identifier: DOID:0050530
Synonyms: SMA2; SMA II; spinal muscular atrophy 2; spinal muscular atrophy, infantile chronic form; spinal muscular atrophy, intermediate type; spinal muscular atrophy, type 2
Parent terms: is a autosomal recessive disease; is a childhood spinal muscular atrophy
Evidence codes: IEA electronic annotation

Associated genes (1):
- smn-1 (Tudor domain-containing protein): implicated via orthology, IEA based on SMN1 (Hsa), Smn (Dme)
